Organism: Homo sapiens
Source: Harmonizome dataset GO Biological Process Annotations 2015
Set type: biological process

Genes (87):
ABCA1, ABCA12, ABCA2, ABCA7, ABCG1, ABCG5, ABCG8, ACSL6, ADIPOQ, AGTR2, AKT1, AKT2, APOA1, APOA2, APOA5, APOC1, APOC2, APOC3, APOE, ATP8A1, ATP8A2, BMP6, C1QTNF1, CETP, CRH,
CRHR1, CRY1, CYP4A11, CYP4F2, DISP3, EDN1, EGF, ERFE, GAL, GALR1, GDF9, GHRL, HNRNPK, IL1B, IRS2, ITGAV, ITGB3, LAMTOR1, LEP, LIPG, LRAT, LRP1, MAP2K6, MAPK9, MIF,
NCOR1, NFKB1, NFKBIA, NKX3-1, NR1H2, NR1H3, OXT, P2RX4, P2RX7, PLA2G10, PLA2G6, PLA2R1, PLTP, POMC, PON1, PPARA, PPARG, PRELID1, PRKCD, PRKN, PTCH1, PTPN11, REPIN1, RETN, RUNX1,
SCP2, SHH, SIRT1, SREBF2, SYK, TAC1, THBS1, TMF1, TNFRSF11A, TNFSF11, TRIAP1, TSPO

Gene list: regulation of lipid transport
Any process that modulates the frequency, rate or extent of the directed movement of lipids into, out of or within a cell, or between cells, by means of some agent such as a transporter or pore. (Gene Ontology, GO_0032368)
Link: http://amigo.geneontology.org/amigo/term/GO:0032368
